# DVF

Organism: Caenorhabditis elegans
Source: Alliance of Genome Resources curated wild-type expression

Neuron class of one male-specific neuron, cell body in dorsorectal ganglion.

Genes expressed here (1):
- seb-3 (G_PROTEIN_RECEP_F2_4 domain-containing protein): (Nematoda Life Stage, in situ reporter) PMID:27321013

Identifier: WBbt:0004819
Parent terms: is a interneuron; is a male-specific anatomical entity
